# decidualization

Organism: Mus musculus
Source: miEAA, miRPathDB GO Biological process mature

microRNAs (2):
- mmu-miR-3074-1-3p
- mmu-miR-875-5p
